# tRNA catabolic process (GO:0016078)

Organism: Caenorhabditis elegans
Source: WormEnrichr library Coexpression Predicted GO Biological Process 2018
Set type: genes predicted for the term from their co-expression with genes already linked to it

Genes (30):
apc-10 ari-1.4 ccnk-1 dscc-1 eri-1 F40F8.11 F44B9.8 fem-3 fsn-1 gfl-1 ifet-1 mdt-20 metl-1 mex-6 nse-4 orc-5 pgs-1 plk-1 prp-18 psf-1 psf-2 psmd-9 rad-51 slx-1 ssup-72
sun-1 sut-6 tbp-1 usp-46 ZC434.4
